# Shox2 (SHOX homeobox 2)

Organism: Mus musculus
Source: DoRothEA, low-confidence levels D and E
Confidence scale: A (highest, curated) to E (lowest, predicted from motifs or co-expression)

Confidence E, positive mode of regulation (507):
1110004F10Rik, 1110065P20Rik, 5730409E04Rik, Abca6, Abca7, Abtb3, Acan, Acsf3, Acsl1, Adamts10, Add1, Adh1, Agpat4, AK157302, Akap9, Akt2, Akt3, Aldh1a2, Aldh1b1, Allc, Ambra1, Amph, Anapc4, Ang, Ang2,
Ang4, Ang5, Ang6, Ankle2, Ankrd28, Aoah, Apba2, Apip, Apol6, App, Aqp9, Arfgef3, Arhgap18, Arhgap24, Arhgef18, Arhgef25, Arid4b, Arl16, Arl4a, Armcx1, Asb8, Atp6v0a1, Atp6v0a4, Atp9b, B9d2,
BC005537, BC031181, Bcas3, Bcat1, Bloc1s5, Bltp1, Brinp2, C1ql1, C1s1, C1s2, Ca14, Calcoco1, Calm1, Caps2, Catip, Cct8, Cdhr1, Cdk8, Cdo1, Cdsn, Cemip2, Cep126, Cep350, Cep76, Cfap65,
Chd1, Chd3, Chrd, Chrnb1, Clasp1, Cldn2, Clip3, Clk3, Clstn3, Cma1, Cnga3, Cngb3, Cnrip1, Col28a1, Colq, Copa, Coq10b, Cpeb4, Crebrf, Crispld1, Cryl1, Csn1s1, Csnk1g1, Ctsk, Cyb5b,
Cybrd1, Cyp3a11, Cyp3a13, Cyp3a16, Cyp3a25, Cyp3a41a, Cyp3a41b, Cyp3a44, Cyp3a57, Cyp3a59, Dand5, Dcaf11, Dcp1a, Dele1, Dexi, Dhrs7c, Dhx35, Dicer1, Dkk2, Dmd, Dmrt3, Dnah6, Dnttip2, Dpp4, Dpp6,
Dpp8, Dsg1a, Dsg1b, Dsg1c, Dtd1, Dthd1, Ebf3, Efs, Egflam, Eif4g3, Elmo1, Elp1, Eml6, Emx2, Enam, Eomes, Esrrb, Etfa, Evc2, Fam174c, Fas, Fat4, Fbxl7, Fbxo25, Fcamr,
Fgf9, Fhod3, Foxc1, Foxd1, Foxp2, Frmd4a, Frmpd3, Fzd2, Gab1, Gabra4, Gabrg1, Gas7, Gcdh, Gdi2, Gip, Gjd4, Gli2, Gng8, Gngt1, Golm1, Golt1b, Gpbp1, Gpr143, Gramd1c, Grap2,
Grk5, Grk6, Gsk3b, Gstk1, Guf1, H2bc14, H3c15, H3c8, Hdhd2, Hepacam, Herc4, Hfe, Hipk3, Hivep3, Hmga1, Hmga1b, Hmgn1, Hmmr, Hmx3, Hoxc6, Hoxd4, Hspa9, Hspbap1, Htra4, Ifna1,
Ifna11, Ifna12, Ifna13, Ifna14, Ifna15, Ifna16, Ifna2, Ifna4, Ifna5, Ifna6, Ifna7, Ifna9, Ifnab, Ift172, Ilf3, Inhba, Insc, Irx2, Isca1, Itga1, Itga7, Itgbl1, Jam2, Katnal2, Kcna1,
Kcnj13, Kcnt2, Kdm4c, Kif5b, Kif6, Kl, Klf14, Klf8, Krt23, Krt25, Krt80, L3mbtl4, Lamb2, Laptm4a, Larp1, Lca5l, Ldah, Limk2, Lmbrd2, Lmo2, Lonrf1, Lrch2, Lrch4, Lrrc2, Lrrc23,
Lrrc4b, Ltbp1, Magee1, Malt1, Map1s, Map3k8, Mapk8, Marcks, Mcm9, Mdga1, Med8, Meox1, Meox2, Mettl17, Mfap3l, Mgrn1, Mical1, Miga2, Mitf, Mllt3, Mllt6, Mpped2, Mpz, Mrpl51, Mrrf,
Ms4a6b, Ms4a6c, Ms4a6d, Msh6, Msl1, Mybpc1, Mycbp2, Myh3, Myh9, Mysm1, Nagpa, Nav1, Ncapd2, Ncapg2, Neu1, Nfatc4, Nfxl1, Nkain4, Nkapd1, Nmrk1, Nova1, Nox4, Npm2, Nppb, Nrg1,
Nrl, Nucb2, Nudt7, Nxt2, Or10h28, Or13a1, Or13c3, Or2h1, Or2h1b, Or2h2b, Or2h2c, Or2j3, Or2l5, Or52a5, Or52a5b, Or52w1, Or9q2, Oscp1, Otor, Ovch2, P3h1, Pank1, Parp2, Pcdh15, Pde4c,
Pde4d, Pde4dip, Pdzd2, Peak1, Pepd, Pfdn4, Pias4, Picalm, Pik3c2a, Pik3c3, Pip5k1b, Piwil2, Plaa, Plaat3, Plscr4, Pnpo, Pnrc1, Prdm10, Prdm8, Prg4, Prkg1, Prpf4b, Prpf8, Prrx1, Prss1,
Prss2, Prss3, Psmb1, Psme3, Psors1c2, Pth2, Ptpn13, Purg, Rab3gap1, Ranbp9, Rarres2, Rcn3, Recql, Reg3a, Reg3b, Reg3d, Reg3g, Rerg, Rex1bd, Rftn1, Rictor, Rims1, Rnf133, Rnf150, Rps27a,
Rps6kb1, Rsad2, Rsrc1, Rtbdn, Runx2, Ryr1, Samhd1, Satb2, Scimp, Scn4b, Scn8a, Sec14l1, Sec31a, Selenoo, Serpini2, Sfxn3, Sgce, Sgip1, Sgms2, Shcbp1, Slc17a1, Slc17a2, Slc18a1, Slc24a5, Slc25a19,
Slc35d1, Slc35f4, Slc38a1, Slc5a12, Slc7a7, Slc7a8, Slfn1, Slfn2, Slfn3, Slfn4, Smtnl2, Snd1, Sostdc1, Sox3, Sphk1, Sptlc2, Sri, Ssxa1, Ssxb1, Ssxb10, Ssxb13, Ssxb2, Ssxb3, Ssxb5, Ssxb6,
Ssxb8, Ssxb9, Stambp, Stat1, Stat2, Stil, Stim2, Stk35, Ston2, Suclg2, Syne1, Syne3, Syt14, Szt2, Tal1, Tbc1d10a, Tbc1d20, Tbc1d2b, Tbc1d4, Tbx15, Tbx18, Tcp1, Tecta, Tent5a, Tesk2,
Tgm3, Timp2, Tle3, Tlr4, Tmem161a, Tmem200b, Tmem256, Tmem69, Tmem91, Tmod2, Tmprss15, Tnnc1, Tnrc6c, Tox2, Tpd52, Traf3ip2, Trdmt1, Trim31, Tro, Trp53bp1, Try10, Try4, Try5, Tsga13, Ttbk2,
Ttc3, Ttll7, Tubgcp4, Ubr3, Uhmk1, Umod, Upf1, Usp1, Usp9y, Uty, Vgll4, Vma22, Vps13a, Vps39, Vps54, Vps8, Vti1a, Vwa3a, Vwc2, Wdr25, Wdr35, Wipf1, Yif1b, Ywhaq, Zeb1,
Zfp280d, Zfp382, Zfp644, Zfp655, Zfp78, Zic5, Zmynd11
